Organism: Homo sapiens
Source: Enrichr library Rummagene transcription factors
Set type: gene sets mined from supplementary tables of open-access papers
Resource: https://rummagene.com/

Genes (10):
- KLRB1 (killer cell lectin like receptor B1)
- DPP4 (dipeptidyl peptidase 4)
- CXCR6 (C-X-C motif chemokine receptor 6)
- RORC (RAR related orphan receptor C)
- CCR6 (C-C motif chemokine receptor 6)
- IL23R (interleukin 23 receptor)
- LGALS3 (galectin 3)
- CCR5 (C-C motif chemokine receptor 5)
- IL18R1 (interleukin 18 receptor 1)
- GZMK (granzyme K)

Set: PMC8010670-Table 3.XLSX-MAIT-ZBTB16 ZBTB16
Study: PMC8010670
